# Ubiquitin-conjugating enzyme E2

Organism: Saccharomyces cerevisiae
Source: YeastEnrichr library InterPro Domains 2019
Set type: genes whose proteins contain a domain or belong to a family

Genes (15):
CDC34 MMS2 PEX4 RAD6 STP22 UBC1 UBC11 UBC12 UBC13 UBC4 UBC5 UBC6 UBC7 UBC8 UBC9
